Organism: Dictyostelium discoideum
Source: Gene Ontology annotations
Aspect: cellular component
Evidence codes: IBA biological aspect of ancestor

Genes annotated directly (1):
- bub3 (WD40 repeat-containing protein): part of, IBA

GO term: bub1-bub3 complex
Protein complex that associates with the kinetochores.
Identifier: GO:1990298
Parent terms: is a protein-containing complex
